# sperm head plasma membrane

Organism: Canis lupus familiaris
Source: Gene Ontology annotations
Aspect: cellular component
Evidence codes: IBA biological aspect of ancestor; IEA electronic annotation

The plasma membrane that is part of the head section of a sperm cell.

Genes annotated directly (2):
- OPN4 (opsin 4): located in, IEA
- RHO (rhodopsin): located in, IEA

Genes annotated directly: is active in, IBA | located in, IEA (14):
- A0A8I3S664
- LOC119876498 (disintegrin and metalloproteinase domain-containing protein 21-like)
- LOC119872887 (disintegrin and metalloproteinase domain-containing protein 20-like)
- ADAM29 (ADAM metallopeptidase domain 29)
- LOC119877581 (disintegrin and metalloproteinase domain-containing protein 1a-like)
- A0A8I3S364
- A0A8I3N5M8
- LOC486076 (disintegrin and metalloproteinase domain-containing protein 20)
- ADAM1A (ADAM metallopeptidase domain 1A)
- ADAM21 (ADAM metallopeptidase domain 21)
- ADAM20 (ADAM metallopeptidase domain 20)
- A0A8I3NGL4
- A0A8I3QCN3
- LOC119869018 (disintegrin and metalloproteinase domain-containing protein 29-like)

Identifier: GO:1990913
Parent terms: is a plasma membrane region; part of sperm head; part of sperm plasma membrane
